# hsa-miR-138-2-3p

Organism: Homo sapiens
Source: DIANA-TarBase v9

Targets supported by HITS-CLIP (634):
AATF ABHD10 ABI3BP ACAA2 ACACA ACAT2 ACO1 ACSL3 ACTR3 ACVR1C ADCY9 ADCYAP1 ADGRV1 ADIPOR2 AGGF1 AGO3 AHNAK2 AJAP1 AKAP11 AKAP6 AKAP9 AKIRIN2 ANK2 ANK3 ANKHD1
ANKHD1-EIF4EBP3 ANKRD12 ANKRD28 AP2B1 APC API5 ARCN1 ARFGEF1 ARHGAP44 ARID1B ARID4A ARMCX5-GPRASP2 ARPC5 ART3 ASCC3 ASPDH ASPHD2 ASRGL1 ATL1 ATP1A1 ATP2A2 ATP6V0A1 ATPAF1 ATRNL1 BAG1
BAG4 BAZ2B BBS5 BDH2 BMAL1 BMERB1 BPNT2 BTBD8 BTG1 C5orf15 C5orf24 C6orf62 C9orf72 CAB39 CADPS CAMK2A CAMTA1 CAP2 CARMIL1 CARNMT1 CAT CCDC82 CCDC88A CCND2 CCNG1
CCNL1 CCT8 CD44 CD47 CD69 CD9 CDC27 CDC37L1 CDC42SE1 CDC5L CDH11 CDIN1 CDK13 CERT1 CHD7 CHD8 CHL1 CHRM3 CHSY1 CIT CLCN4 CLIC4 CLIP3 CNNM2 CNOT7
CNR1 CNTN1 CNTN3 COL4A5 COLEC12 COPB2 COPG1 COQ10B COX15 CPEB2 CRACDL CSMD1 CSTF3 CUL1 CYB5R5 DARS1 DBX2 DCAF5 DCBLD1 DDHD1 DDX21 DDX5 DGKH DGKI DHX8
DICER1 DIP2C DLC1 DLG1 DMXL1 DNAAF9 DNAJA1 DNAJA2 DNAJC6 DOCK1 DOCK10 DOCK3 DOCK4 DPM1 DPYSL3 DR1 DYNC1LI1 DYRK1A EFNB3 EFR3A EHBP1 EID1 EID2B EIF3A EIF3F
EIF5B ELL2 ENOPH1 ENSG00000251569 ENSG00000257921 ENSG00000285932 ENSG00000288698 ENSG00000288710 EPHA5 ERBB3 ERBB4 ERP44 ESYT2 EXD2 EXOC1 EXOSC3 FAM107B FAM117B FAM135B FAM171B FAM184A FAM185A FAR1 FBN1 FBXL19
FBXO11 FBXW9 FGFR1OP2 FIG4 FMC1-LUC7L2 FNDC3A FOCAD FTO FUT8 FYN FZD6 G3BP1 GAD2 GALNT7 GAREM1 GLS GOLGA3 GOLGA7 GOLM2 GOLT1B GOT2 GPD1L GPR155 GPR65 GPRASP3
GPRC5C GRIA2 GRIA3 GRM5 GSPT2 GTPBP2 HAPSTR1 HCK HDGFL3 HECTD1 HECTD4 HECW2 HELQ HELZ HERC1 HERC6 HLTF HNRNPH1 HNRNPM HSPA4 HSPE1-MOB4 HTT ICA1L IGFBP3 IL1RAPL1
IL6ST ILF3 INA INPP5A INTS2 IPO9 IRF2BP2 ITCH ITPR2 ITSN2 JAK2 JMJD6 JMY KATNAL1 KBTBD2 KCNA1 KCNH8 KCNN2 KCTD16 KHDC4 KIAA0232 KIAA0586 KIDINS220 KIF1A KIF1C
KLHL8 KMT2C KMT2D KPNA1 KPNA5 KPNB1 KRAS KYAT1 KYAT3 LCMT1 LEMD3 LIMA1 LIN7A LMAN1 LMAN2L LMBRD1 LMBRD2 LMO4 LMO7 LMTK2 LONP2 LRCH1 LRP1B LRPPRC LRSAM1
LSM14A LSM6 LTBP3 LTN1 LUC7L2 LUZP1 MACF1 MACROH2A1 MADD MAGI2 MAOA MAP1B MAP3K2 MAP4K3 MAPK1 MAPRE3 MARF1 MARK1 MATR3 MBNL1 MCF2 MCTP2 MDH1 MDN1 MECOM
MED13 MED16 MED20 MEF2A MET METAP2 METTL5 MFSD6 MIGA1 MOB4 MPPED1 MSL2 MTA3 MTHFD1 MTMR1 MTOR MTPN MTURN MYCBP2 MYO5A NAA30 NAB1 NAP1L1 NCAM2 NCOA1
NCOA3 NCOA6 NDUFA10 NEDD4L NEDD9 NEK4 NET1 NFATC3 NFIA NISCH NIT2 NKTR NMNAT2 NOP58 NOVA1 NR1D2 NR3C2 NRXN1 NRXN3 NSUN2 NSUN6 NUB1 NUDT9 NUP93 OBI1
OCRL ODF2 OGA OGT OSBPL1A OSBPL3 OSBPL8 P4HTM PAFAH1B1 PANK3 PARK7 PCDHGC5 PCNX1 PDCD6IP PDE1A PDE1C PDE3B PDK3 PDZD2 PEG10 PEX5L PHACTR3 PHF2 PHTF2 PIAS1
PIGF PIK3C3 PIK3R4 PKP4 PLCL1 PLD1 PLEKHH1 PLVAP PNN POGZ POLR3H POU6F1 PPIL4 PPL PPM1E PPM1K PPM1L PPP2R2B PPP2R5E PPP4R1 PPP6C PPP6R3 PPWD1 PRDM4 PRKACB
PRKAG2 PRKAR2B PRKDC PRPF38B PRRC2C PSD3 PSIP1 PSMC6 PSME4 PSMG2 PSPC1 PTBP2 PTPA PTPN13 PTPN4 PTPRE PTPRK PURA PUS7L PYGO1 PYGO2 QSOX1 RAB2A RAB2B RAB30
RAB31 RAB40B RAB5C RAB8B RAD54L2 RADX RAP1GDS1 RASSF2 RBFOX1 RBM17 RBM18 RBM27 RBPMS RC3H2 RCHY1 REEP1 RGS7BP RIMS3 RIT2 RNF11 RNF139 RNF145 RNF175 RNGTT ROBO2
ROCK2 RPA1 RPA2 RPE RPS15A RPS6KA6 RRP36 RSRP1 RTL5 RTL8C SAAL1 SAMHD1 SAP130 SART3 SBF2 SBNO1 SCAI SCCPDH SCG3 SCN1A SCN1B SCN2B SDC2 SDCCAG8 SDR16C5
SEC11C SEC22C SEC61A1 SEC61A2 SEH1L SEMA6D SETD2 SH3BP4 SH3RF1 SHANK1 SHTN1 SIAH1 SIPA1L1 SLAIN1 SLC23A2 SLC24A2 SLC25A28 SLC25A30 SLC27A2 SLC35A3 SLC4A10 SLC4A7 SLC4A8 SLC7A14 SLC9D1
SLCO1A2 SLITRK1 SMARCA2 SMURF2 SNRNP200 SOBP SORL1 SOS2 SPAG9 SPATS2L SPHKAP SPTAN1 SREK1 SRPRB SRSF11 SSH2 ST6GALNAC3 ST8SIA3 STRBP STX1B SUGT1 SUPT6H SUSD1 SYAP1 SYBU
SYNDIG1 SYNE1 SYNJ1 TANK TATDN3 TAX1BP1 TBC1D15 TBC1D4 TBC1D8B TBC1D9 TERF1 TFG TGS1 THAP2 THBS1 THOC5 THSD4 TINAGL1 TJP1 TLE4 TLR10 TMEM64 TNKS2 TNPO1 TOM1L2
TOP1 TOPORS TP53BP1 TPP1 TPR TRAPPC4 TRIB2 TRIM33 TRIP11 TRIP12 TRIR TRIT1 TSC2 TSFM TTBK2 TTLL7 TULP4 TUT4 UBA6 UBE2E1 UBE2H UBE2V2 UBE3A UBE4A UBLCP1
UBR4 UHMK1 UHRF2 UNC13A UNC13C USP1 USP13 USP14 USP34 USP48 USP54 USP7 USP8 UTRN UVRAG VAMP7 VAPA VCAN VIRMA VMP1 VPS13A VPS13C VPS37A VPS4B VPS8
VWF WAC WAPL WDR17 WDR20 WDR35 WDR44 WDR75 WNK1 XPO1 XPOT XRCC5 YEATS2 YPEL2 YTHDF3 YWHAZ ZBTB1 ZBTB18 ZBTB20 ZBTB37 ZC3H13 ZC3H15 ZC3H6 ZCCHC17 ZEB2
ZFHX4 ZFYVE16 ZNF281 ZNF619 ZNF638 ZNF652 ZNFX1 ZSCAN20 ZSWIM6

Targets supported by Luciferase Reporter Assay (1):
GABRA6
